# Monoblasts, Heart

Organism: Mus musculus
Source: singleCellBase
Tissue: Heart

Markers, PMID 32013057 (38):
- Fkbp5 (FK506 binding protein 5)
- Dcn (decorin)
- Fbn1 (fibrillin 1)
- Eya2 (EYA transcriptional coactivator and phosphatase 2)
- Col15a1 (collagen, type XV, alpha 1)
- Shank3 (SH3 and multiple ankyrin repeat domains 3)
- Lamc1 (laminin, gamma 1)
- Pdgfra (platelet derived growth factor receptor, alpha polypeptide)
- Col5a2 (collagen, type V, alpha 2)
- Lims2 (LIM and senescent cell antigen like domains 2)
- Pcsk6 (proprotein convertase subtilisin/kexin type 6)
- Adamts5 (ADAM metallopeptidase with thrombospondin type 1 motif 5)
- Lama2 (laminin, alpha 2)
- Gsn (gelsolin)
- Fstl1 (follistatin-like 1)
- Papss2 (3'-phosphoadenosine 5'-phosphosulfate synthase 2)
- Zeb1 (zinc finger E-box binding homeobox 1)
- Igf1 (insulin-like growth factor 1)
- Sdc2 (syndecan 2)
- Abca8b (ATP-binding cassette, sub-family A member 8b)
- Eng (endoglin)
- Scara5 (scavenger receptor class A, member 5)
- Gfpt2 (glutamine fructose-6-phosphate transaminase 2)
- Enpp2 (ectonucleotide pyrophosphatase/phosphodiesterase 2)
- Gnao1 (guanine nucleotide binding protein, alpha O)
- Tenm3 (teneurin transmembrane protein 3)
- Celf2 (CUGBP, Elav-like family member 2)
- Lvrn (laeverin)
- Ebf2 (early B cell factor 2)
- Bicc1 (BicC family RNA binding protein 1)
- Axl (AXL receptor tyrosine kinase)
- Gpm6b (glycoprotein m6b)
- Vegfc (vascular endothelial growth factor C)
- Vcan (versican)
- Epha7 (Eph receptor A7)
- Egfr (epidermal growth factor receptor)
- Htra3 (HtrA serine peptidase 3)
- Flt1 (FMS-like tyrosine kinase 1)

Papers: Single-Nucleus Sequencing of an Entire Mammalian Heart: Cell Type Composition and Velocity
